Gene set: RNF138 human tf ARCHS4 coexpression
Species: Homo sapiens
Database: Enrichr library ARCHS4 TFs Coexp
Set type: genes whose expression correlates most with the named gene across public RNA-seq samples
Resource: http://amp.pharm.mssm.edu/archs4

Genes (299):
EIF3E, DCUN1D5, CSE1L, TIMCC, ADAD1, SERP1, BZW1, NPM1, POLR3G, BCCIP, EIF3F, SMCP, SCML2, RBM12, HSPD1, PSIP1, WAPL, RCC2, MROH5, MEI4, RFC3, XRCC5, MCM10, TAF9B, KIT,
SMC4, DMRT1, IL13, NAE1, BAG5, SLC7A3, GPBP1, PPAT, MBTD1, CRISP2, VN1R32P, PARP1, IL4, VMA21, KRR1, SASS6, PABPC1, SYNCRIP, IL5, SERBP1, WDR77, ZNF586, ASF1A, UTP18, PTGES3,
LDHB, PCNA, MAD2L1, MTHFD2, L1TD1, RPL4, RPL5, XPO5, QSER1, SPMIP4, MATR3, ARHGAP19, MASTL, PPIL1, CENPH, NAA25, EIF3M, MCM6, TAF4B, NUP58, NXT2, ORC1, AKIRIN1, ICE2, RBM46,
ZNF215, HAUS6, MRPL3, C4orf46, CHEK1, HNRNPF, TMPO, TCP11, DHFR, PRPF40A, NUDT21, PRIM1, WDHD1, PNRC2, CDC23, GOLGA6L9, SRSF10, COPS3, HAT1, ANKRD30BP3, BMI1, PIWIL2, IPO11, SUMO2, ILF2,
CCNB1, RPSA, CACYBP, CCDC117, C11orf58, GMNN, G2E3, WEE1, TAF7, TAF9, RBBP8, OTUD4, RSL1D1, PMAIP1, UBA2, HNRNPC, VRK1, RPL10A, GART, BCLAF1, DEPDC1B, ABCE1, RP11-249L12.1, NAA50, RNF138P1,
RNF17, HNRNPA3P13, DDX21, CDCA5, ACSBG2, MAPRE1, SRP9, CCT3, USP44, TTK, DCAF13, MCMBP, ERCC6L, NCAPG, RPS3A, MAT2B, DENND6A, DDX4, ZNF181, DCAF4L2, MSH6, CENPU, TGIF2, MCM4, NOP58,
NASP, BRCA2, CCNA2, LTV1, TRBV4-2, DHX15, EIF3H, CCT4, RRP1B, CDCA7, PLK4, RFWD3, EIF1AX, MCM2, GABPA, VN1R87P, MYB, LYPLA1, EXO1, METAP1, POLE3, HDAC2, RPS6, ASNSD1, NUP153,
MAEL, ZBTB33, FANCI, PMS1, FAM162B, BTF3, TMX1, RAN, CDC6, TRIT1, RBM3, CDC25A, LUZP4, TSN, TMEM123, MCM7, PDCD2, MSH2, RPS4X, TPT1, AQP11, HERC5, NUP54, BUB1B, SUPT16H,
ANKRD26P1, CDCA7L, CCT2, RPLP0, MIS18A, CEBPZ, CTDSPL2, EIF3L, RAP1B, AMD1, CCDC138, HORMAD1, OIP5, EEF1A1, PPP4R3A, SRSF1, EEF1G, HAUS4, PGK2, DTL, SMN2, SETDB2, UBE2D3, NAP1L1, LBR,
ZNF207, NOLC1, TRIML1, IMPDH2, ZWINT, SNRNP40, FSCB, NDC1, HTR6, CIMAP1D, ACADM, NUDCD1, USP1, SLC66A3, ATG3, CCT8, PPP1CC, BEND4, BARD1, CPSF6, CPSF3, SF3A3, RSL24D1, UBE2N, BUB1,
SINHCAF, CEP83, MCM3, HSF5, CTPS1, HNRNPA1, HELLS, REST, ZKSCAN8, OR3A2, TAF5, CCT6A, ESCO1, SMARCA5, RTRAF, RGPD2, DIMT1, STK26, SRSF3, DCP2, TERF1, CCNY, HNRNPR, C5orf47, PAICS,
G3BP1, ARHGAP11A, HDGFL1, UNG, HNRNPDL, CNBP, SRSF7, SUZ12, SSB, TPTE, DCAF4L1, TCEA1, PIWIL1, TCP1, DEK, DLAT, SMC3, ZRANB2, ANHX, PRMT3, CABYR, DSCC1, XPO1, SNX5
